GATA4 (GATA binding protein 4)
Homo sapiens, TFLink, small-scale evidence

Targets (22):
- HDAC9 (histone deacetylase 9): chromatin immunoprecipitation assay, inferred by curator [GTRD, TRRUST]; PMID 29087512, 27924024, 18332107
- SI (sucrase-isomaltase): chromatin immunoprecipitation assay, inferred by curator [GTRD, TRRUST]; PMID 22539995, 29087512, 27924024
- CYP17A1 (cytochrome P450 family 17 subfamily A member 1): inferred by curator [ORegAnno, TRRUST]; PMID 14988427, 29087512, 26578589
- GUCY2C (guanylate cyclase 2C): inferred by curator [TRRUST]; PMID 11111087, 29087512
- HAMP (hepcidin antimicrobial peptide): chromatin immunoprecipitation assay, inferred by curator [GTRD, ReMap, TRRUST]; PMID 29087512, 29126285, 27924024, 21609320
- NOS3 (nitric oxide synthase 3): chromatin immunoprecipitation assay, electrophoretic mobility shift assay, inferred by curator [GTRD, HTRI, TRRUST]; PMID 14555463, 22900683, 29087512, 27924024
- SGPL1 (sphingosine-1-phosphate lyase 1): chromatin immunoprecipitation assay, inferred by curator [GTRD, ReMap, TRRUST]; PMID 21184844, 29087512, 29126285, 27924024
- FGF10 (fibroblast growth factor 10): inferred by curator [TRRUST]; PMID 22303449, 29087512
- STAR (steroidogenic acute regulatory protein): chromatin immunoprecipitation assay, inferred by curator [GTRD, TRRUST]; PMID 11111087, 29087512, 27924024
- AMH (anti-Mullerian hormone): inferred by curator [TRRUST]; PMID 21220346, 11097782, 29087512, 10446911
- FABP2 (fatty acid binding protein 2): inferred by curator [TRRUST]; PMID 22539995, 29087512, 17290010
- CCND2 (cyclin D2): chromatin immunoprecipitation assay, inferred by curator [GTRD, TRRUST]; PMID 29087512, 27924024, 24416423
- ALPI (alkaline phosphatase, intestinal): inferred by curator [TFactS_via_DoRothea]; PMID 22761861, 17290010
- IAPP (islet amyloid polypeptide): chromatin immunoprecipitation assay, inferred by curator [GTRD, TRRUST]; PMID 29087512, 17290010, 27924024
- NANOS3 (nanos C2HC-type zinc finger 3): inferred by curator [TRRUST]; PMID 14555463, 29087512
- FCGR3B (Fc gamma receptor IIIb): inferred by curator [TRRUST]; PMID 29087512, 15153544
- ERBB2 (erb-b2 receptor tyrosine kinase 2): chromatin immunoprecipitation assay, electrophoretic mobility shift assay, inferred by curator [GTRD, HTRI, ReMap, TRRUST]; PMID 29126285, 19276186, 27924024, 29087512, 22900683
- FCGR2B (Fc gamma receptor IIb): inferred by curator [TRRUST]; PMID 29087512, 15153544
- NPPA (natriuretic peptide A): chromatin immunoprecipitation assay, inferred by curator [GTRD, ReMap, TRRUST]; PMID 29126285, 29087512, 14573514, 27924024
- NPPB (natriuretic peptide B): chromatin immunoprecipitation assay, inferred by curator [GTRD, ReMap, TRRUST]; PMID 29087512, 29126285, 27924024, 15464586
- SUMO1 (small ubiquitin like modifier 1): chromatin immunoprecipitation assay, inferred by curator [GTRD, ReMap, TRRUST]; PMID 29087512, 15337742, 29126285, 27924024
- IL5 (interleukin 5): chromatin immunoprecipitation assay, electrophoretic mobility shift assay, inferred by curator [GTRD, HTRI, ReMap, TRRUST]; PMID 7791790, 29126285, 27924024, 9209438, 29087512, 22900683
